# intermembrane lipid transfer

Organism: Gallus gallus
Source: Gene Ontology annotations
Aspect: biological process
Evidence codes: IBA biological aspect of ancestor; IEA electronic annotation

The transport of lipids between membranes in which a lipid molecule is transported through an aqueous phase from the outer leaflet of a donor membrane to the outer leaflet of an acceptor membrane. This process does not require metabolic energy and can be either spontaneous or mediated by lipid transfer proteins (LTPs).

Genes annotated directly (4):
- CPTP (ceramide-1-phosphate transfer protein): involved in, IEA; IBA
- VPS13A (vacuolar protein sorting 13 homolog A): involved in, IBA
- VPS13C (vacuolar protein sorting 13 homolog C): involved in, IBA
- VPS13D (vacuolar protein sorting 13 homolog D): involved in, IBA

Genes annotated directly: involved in, IEA (32):
- ATG2A (autophagy related 2A)
- C2CD2L (C2CD2 like)
- CIDEA (cell death-inducing DFFA-like effector a)
- CIDEC (cell death inducing DFFA like effector c)
- ESYT1 (extended synaptotagmin 1)
- FABP1 (fatty acid binding protein 1)
- GLTP (glycolipid transfer protein)
- MTTP (microsomal triglyceride transfer protein)
- MTTPL (microsomal triglyceride transfer protein-like)
- OSBPL10 (oxysterol binding protein like 10)
- OSBPL11 (oxysterol binding protein like 11)
- OSBPL2 (oxysterol binding protein like 2)
- OSBPL3 (oxysterol binding protein like 3)
- OSBPL6 (oxysterol binding protein like 6)
- OSBPL7 (oxysterol binding protein like 7)
- OSBPL9 (oxysterol binding protein like 9)
- PDZD8 (PDZ domain containing 8)
- PHETA1 (PH domain containing endocytic trafficking adaptor 1)
- PHETA2 (PH domain containing endocytic trafficking adaptor 2)
- PITPNA (phosphatidylinositol transfer protein alpha)
- PITPNB (phosphatidylinositol transfer protein beta)
- PITPNC1 (phosphatidylinositol transfer protein cytoplasmic 1)
- PITPNC1L (phosphatidylinositol transfer protein, cytoplasmic 1-like)
- PITPNM1 (phosphatidylinositol transfer protein membrane associated 1)
- PITPNM2 (phosphatidylinositol transfer protein membrane associated 2)
- PITPNM3 (PITPNM family member 3)
- PLEKHA8 (pleckstrin homology domain containing A8)
- PLEKHJ1 (pleckstrin homology domain containing J1)
- PLTP (phospholipid transfer protein)
- TNFAIP8L3 (TNF alpha induced protein 8 like 3)
- TTPA (alpha tocopherol transfer protein)
- UHRF1BP1L (UHRF1 binding protein 1 like)

Further genes annotated to more specific terms (5):
CERT1, OSBPL5, OSBPL8, PRELID3B, VAT1

Identifier: GO:0120009
Parent terms: is a lipid transport; is a membrane organization
Child terms with annotated genes: intermembrane phospholipid transfer (4); intermembrane sphingolipid transfer (1)
